# SB 215505

Organism: Homo sapiens
Source: DGIdb

Targets (5):
- HTR2B (5-hydroxytryptamine receptor 2B): inhibitor; GuideToPharmacology
- CYP1A2 (cytochrome P450 family 1 subfamily A member 2): DTC
- CYP3A4 (cytochrome P450 family 3 subfamily A member 4): DTC
- HTR2A (5-hydroxytryptamine receptor 2A): inhibitor; GuideToPharmacology
- HTR2C (5-hydroxytryptamine receptor 2C): inhibitor; GuideToPharmacology
